MP_DILATED_PULMONARY_ALVEOLAR_DUCT
Mus musculus, MSigDB 2026.2.Mm, Mammalian Phenotype Ontology

expansion or widening of the lumen of one or more of the respiratory conducting tubes distal to the respiratory bronchiole that lead to the alveolar sacs and the alveoli

Exact source: MP:0010908

Members (7):
- Fbn1 (fibrillin 1)
- Mmp14 (matrix metallopeptidase 14 (membrane-inserted))
- Rab38 (RAB38, member RAS oncogene family)
- Fut8 (fucosyltransferase 8)
- Tlr4 (toll-like receptor 4)
- Kl (klotho)
- Atp7a (ATPase, copper transporting, alpha polypeptide)
